# HP_LIMB_PAIN

Organism: Homo sapiens
Source: MSigDB 2026.2.Hs, Human Phenotype Ontology

Limb pain. Chronic pain in the limbs with no clear focal etiology. [https://orcid.org/0000-0002-0736-9199]

Members (67):
- MFN2 (mitofusin 2)
- COMP (cartilage oligomeric matrix protein)
- TRAPPC2 (trafficking protein particle complex subunit 2)
- COL5A2 (collagen type V alpha 2 chain)
- KRT14 (keratin 14)
- ERLIN1 (ER lipid raft associated 1)
- KRT6B (keratin 6B)
- GJB6 (gap junction protein beta 6)
- KRT6A (keratin 6A)
- KRT5 (keratin 5)
- TGFB2 (transforming growth factor beta 2)
- CCND1 (cyclin D1)
- IDUA (alpha-L-iduronidase)
- FLNA (filamin A)
- COL9A2 (collagen type IX alpha 2 chain)
- CPOX (coproporphyrinogen oxidase)
- KRT16 (keratin 16)
- SPTLC2 (serine palmitoyltransferase long chain base subunit 2)
- MT-TK (mitochondrially encoded tRNA lysine)
- ACP5 (acid phosphatase 5, tartrate resistant)
- SEPTIN9 (septin 9)
- SCO2 (synthesis of cytochrome C oxidase 2)
- PLD4 (phospholipase D family member 4)
- NAGLU (N-acetyl-alpha-glucosaminidase)
- SLCO2A1 (solute carrier organic anion transporter family member 2A1)
- HYAL1 (hyaluronidase 1)
- TONSL (tonsoku like, DNA repair protein)
- COL11A1 (collagen type XI alpha 1 chain)
- COL9A1 (collagen type IX alpha 1 chain)
- MME (membrane metalloendopeptidase)
- NLRP12 (NLR family pyrin domain containing 12)
- TGFB1 (transforming growth factor beta 1)
- MAFB (MAF bZIP transcription factor B)
- ATL3 (atlastin GTPase 3)
- HTRA1 (HtrA serine peptidase 1)
- HSPB8 (heat shock protein family B (small) member 8)
- COL5A1 (collagen type V alpha 1 chain)
- COL2A1 (collagen type II alpha 1 chain)
- TREX1 (three prime repair exonuclease 1)
- SPG7 (SPG7 matrix AAA peptidase subunit, paraplegin)
- LMX1B (LIM homeobox transcription factor 1 beta)
- MT-ATP6 (mitochondrially encoded ATP synthase 6)
- FN1 (fibronectin 1)
- GYS1 (glycogen synthase 1)
- ALDH18A1 (aldehyde dehydrogenase 18 family member A1)
- SCN4A (sodium voltage-gated channel alpha subunit 4)
- HEPHL1 (hephaestin like 1)
- COL1A1 (collagen type I alpha 1 chain)
- GJB2 (gap junction protein beta 2)
- SPTLC1 (serine palmitoyltransferase long chain base subunit 1)
- FLI1 (Fli-1 proto-oncogene, ETS transcription factor)
- FDXR (ferredoxin reductase)
- MATN3 (matrilin 3)
- VHL (von Hippel-Lindau tumor suppressor)
- LRP6 (LDL receptor related protein 6)
- BSCL2 (BSCL2 lipid droplet biogenesis associated, seipin)
- KRT17 (keratin 17)
- RAB32 (RAB32, member RAS oncogene family)
- ATL1 (atlastin GTPase 1)
- PRKRA (protein activator of interferon induced protein kinase EIF2AK2)
- B2M (beta-2-microglobulin)
- HMBS (hydroxymethylbilane synthase)
- RASA1 (RAS p21 protein activator 1)
- TBXAS1 (thromboxane A synthase 1)
- LEMD3 (LEM domain containing 3)
- COL9A3 (collagen type IX alpha 3 chain)
- MMP13 (matrix metallopeptidase 13)

Exact source: HP:0009763
